developmental and epileptic encephalopathy, 59
Homo sapiens, GenCC gene-disease validity submissions

Identifier: MONDO:0033368

Genes (1):
- GABBR2 (gamma-aminobutyric acid type B receptor subunit 2): moderate (autosomal dominant, Ambry Genetics); strong (autosomal dominant, Labcorp Genetics (formerly Invitae)) PMID:15240800 PMID:25262651; strong (autosomal dominant, G2P) PMID:25262651 PMID:26740508
